dorsal convergence
Danio rerio, FishEnrichr library Phenotype GeneRIF Predicted zscore

Set type: genes predicted for the term from their co-expression with genes already linked to it

Genes (71):
- ajuba (ajuba LIM protein)
- akap12b (A-kinase anchoring protein 12b)
- akt2 (AKT serine/threonine kinase 2)
- amotl2a (angiomotin like 2a)
- arf1 (ARF GTPase 1)
- cdc25b (cell division cycle 25B)
- cdc6 (cell division cycle 6 homolog (S. cerevisiae))
- cdt1 (chromatin licensing and DNA replication factor 1)
- cemip2 (cell migration inducing hyaluronidase 2)
- cers2b (ceramide synthase 2b)
- chd7 (chromodomain helicase DNA binding protein 7)
- csad (cysteine sulfinic acid decarboxylase)
- ctcf (CCCTC-binding factor (zinc finger protein))
- ctnna1 (catenin alpha 1)
- ctnnb2 (catenin, beta 2)
- dock1 (dedicator of cytokinesis 1)
- dock5 (dedicator of cytokinesis 5)
- dusp6 (dual specificity phosphatase 6)
- dvl2 (dishevelled segment polarity protein 2)
- dysf (dysferlin, limb girdle muscular dystrophy 2B (autosomal recessive))
- elavl1a (ELAV like RNA binding protein 1a)
- ephb4b (eph receptor B4b)
- esco2 (establishment of sister chromatid cohesion N-acetyltransferase 2)
- fbl (fibrillarin rRNA 2'-O-methyltransferase)
- fgfr1a (fibroblast growth factor receptor 1a)
- fzd7b (frizzled class receptor 7b)
- gpc4 (glypican 4)
- gspt1l (G1 to S phase transition 1, like)
- hcfc1a (host cell factor C1a)
- heatr1 (HEAT repeat containing 1)
- igf2bp1 (insulin like growth factor 2 mRNA binding protein 1)
- itgb3a (integrin subunit beta 3a)
- itpr3 (inositol 1,4,5-trisphosphate receptor, type 3)
- krt8 (keratin 8)
- lamb1a (laminin subunit beta 1a)
- lfng (LFNG O-fucosylpeptide 3-beta-N-acetylglucosaminyltransferase)
- myh11a (myosin, heavy chain 11a, smooth muscle)
- myh9a (myosin, heavy chain 9a, non-muscle)
- ncapd2 (non-SMC condensin I complex, subunit D2)
- ncaph (non-SMC condensin I complex, subunit H)
- nucleolin (nucleolin multifunctional protein)
- pak4 (p21 protein (Cdc42/Rac)-activated kinase 4)
- panx1a (pannexin 1a)
- pard6gb (par-6 family cell polarity regulator gamma b)
- plxnb2a.1 (plexin b2a, tandem duplicate 1)
- pwp2h (PWP2 small subunit processome component)
- rab11a (RAB11a, member RAS oncogene family)
- racgap1 (Rac GTPase activating protein 1)
- rad21a (RAD21 cohesin complex component a)
- rarab (retinoic acid receptor, alpha b)
- rbmx (RNA binding motif protein X-linked)
- rock2a (rho-associated, coiled-coil containing protein kinase 2a)
- ror2 (receptor tyrosine kinase-like orphan receptor 2)
- ryk (receptor like tyrosine kinase)
- sall4 (spalt-like transcription factor 4)
- smad5 (SMAD family member 5)
- smarca4a (SWI/SNF related BAF chromatin remodeling complex subunit ATPase 4a)
- smarcc1a (SWI/SNF related BAF chromatin remodeling complex subunit C1a)
- smo (smoothened, frizzled class receptor)
- snai1a (snail family zinc finger 1a)
- ssrp1a (structure specific recognition protein 1a)
- tal1 (T-cell acute lymphocytic leukemia 1)
- tjp3 (tight junction protein 3)
- tnpo2a (transportin 2a)
- tpm3 (tropomyosin 3)
- ttk (ttk protein kinase)
- uhrf1 (ubiquitin-like with PHD and ring finger domains 1)
- vclb (vinculin b)
- wls (Wnt ligand secretion mediator)
- yap1 (Yes1 associated transcriptional regulator)
- ybx1 (Y box binding protein 1)
